# ada2/gcn5/ada3 transcription activator complex

Organism: Homo sapiens
Source: Harmonizome dataset COMPARTMENTS Text-mining Protein Localization Evidence Scores
Set type: cellular component
Association: protein-cellular component associations from automated text-mining of biomedical literature
Measurement: association by text-mining

A multiprotein complex that possesses histone acetyltransferase and is involved in regulation of transcription. Contains either GCN5 or PCAF in a mutually exclusive manner. The budding yeast complex includes Gcn5p, two proteins of the Ada family, and two TBP-associate proteins (TAFs); analogous complexes in other species have analogous compositions, and usually contain homologs of the yeast proteins. Both ATAC- or SAGA (see GO:0000124, SAGA complex) are involved in the acetylation of histone H3K9 and K14 residues. (Gene Ontology, GO_0005671)

Genes (22):
- MBIP (MAP3K12 binding inhibitory protein 1)
- TADA2A (transcriptional adaptor 2A)
- YEATS2 (YEATS domain containing 2)
- POLE4 (DNA polymerase epsilon 4, accessory subunit)
- SGF29 (SAGA complex associated factor 29)
- KAT14 (lysine acetyltransferase 14)
- POLE3 (DNA polymerase epsilon 3, accessory subunit)
- KAT2B (lysine acetyltransferase 2B)
- TADA3 (transcriptional adaptor 3)
- SUPT20H (SPT20 homolog, SAGA complex component)
- MAP3K7 (mitogen-activated protein kinase kinase kinase 7)
- ASH2L (ASH2 like, histone lysine methyltransferase complex subunit)
- WDR5 (WD repeat domain 5)
- TAF8 (TATA-box binding protein associated factor 8)
- CIB1 (calcium and integrin binding 1)
- SETD1A (SET domain containing 1A, histone lysine methyltransferase)
- SIRT2 (sirtuin 2)
- MAPK8 (mitogen-activated protein kinase 8)
- H3-7 (H3.7 histone (putative))
- H3-3A (H3.3 histone A)
- H3-3B (H3.3 histone B)
- JUN (Jun proto-oncogene, AP-1 transcription factor subunit)
